Set: ABLIM1
Species: Homo sapiens
Database: Harmonizome dataset Pathway Commons Protein-Protein Interactions
Description: actin binding LIM protein 1. This gene encodes a cytoskeletal LIM protein that binds to actin filaments via a domain that is homologous to erythrocyte dematin. LIM domains, found in over 60 proteins, play key roles in the regulation of developmental pathways. LIM domains also function as protein-binding interfaces, mediating specific protein-protein interactions. The protein encoded by this gene could mediate such interactions between actin filaments and cytoplasmic targets. Alternatively spliced transcript variants encoding different isoforms have been identified. [provided by RefSeq, Jul 2008] (NCBI Entrez Gene Database, 3983)
Link: http://www.ncbi.nlm.nih.gov/gene/3983
Set type: interacting protein
Association: protein-protein associations from low-throughput or high-throughput protein-protein interaction data
Measurement: association by data aggregation

Genes (401):
RACGAP1, LARP1, XRCC6, CEP170, DENND4A, DLD, OSBPL3, CORO1C, RAI14, THRAP3, RPS11, RPS14, PTPN14, ARAF, TMOD3, ARPC2, DDX39B, CEP250, KLC3, RTKN, SFN, SHC1, TANC2, KRT15, PRKCI,
SLC25A6, PPIA, RPL3, SH3PXD2A, TBC1D1, IRS2, HSPD1, MAST2, SUZ12, YWHAG, STK3, FOXO3, GRB2, RPL23A, DENND1A, ACTG2, SACK1B, MYL12A, KIF1B, SAFB2, SMARCA5, SLC25A3, GOLGA2, RPL18A, GSN,
CAMKK1, H2BC9, RAF1, LMNA, AP2S1, TP53BP2, ACTR2, VAV3, TPD52L1, HDAC5, EDC3, H4C6, CDK18, ILF3, FAM53C, RPS9, EEF2, DOCK11, TUBB3, GRIP1, SRSF10, ATP5F1A, TUFM, RPL31, PTPN13,
PHGDH, DUT, ITPR3, USP54, KLC4, RUVBL1, TRIP11, HSP90AB1, NCKAP1, BAD, HNF4A, GIGYF2, TSC22D4, RPS18, SNRPD2, MAP2K1, CCM2L, FSCN1, CORO1B, TBC1D22B, SPECC1, RPL27, TAOK2, CBR1, TRAF2,
BLTP3B, NADK, SLC25A4, HADHB, FLNA, TUBA4A, KCNJ12, YWHAH, HDAC7, VIM, PI4KB, YWHAQ, NELFB, REEP4, TIAM1, VPS33B, RPS25, KRT7, SHROOM2, DNAJA2, HOOK2, BCAR1, H2AC19, SCIN, LDOC1,
MARK2, KIF1C, ARPC1A, C1QBP, VAV2, KRT18, GIGYF1, CDC42EP1, IMPDH2, RPS23, YWHAZ, SOS1, PAWR, PPP1R12A, DHX9, PARP8, MTREX, TSC1, GARRE1, SH3RF1, KIF23, HNRNPH2, RPS26, USHBP1, PPM1H,
DLST, LSR, REEP1, CAPZB, PRMT5, RASSF8, VAMP8, PRDX1, KRT17, PPP2R5D, RASAL2, ACTB, SPECC1L, TPM2, CBL, HNRNPF, HSPA1L, RPL18, RPS5, TSC2, USP8, RPS8, SREBF2, ATAD3A, LMO7,
MYH14, CGN, WNK1, PTPN11, AP2A1, GSTM3, PFKFB2, RPS28, ARPC4, IRS4, WDR1, SPTAN1, DST, ACTN4, NPM1, PPP6R3, LRRFIP2, TTC28, RPL4, KLC2, KIAA0930, HSPA5, NUCLEOLIN, RPL30, EIF4A3,
RPL10, APP, SPTBN1, RPL24, ANXA6, YWHAB, CLASP1, BEGAIN, TUBA1B, CFL1, TPM1, PKP2, NEXN, UACA, SAMD4A, PLEKHA7, SRGAP2, CRTC1, RPS20, SAMD4B, RAB11FIP1, RAPGEF6, RPS3, MYO3B, MYH10,
RCC2, BAIAP2, HNRNPK, PLEKHA5, PPP1R9B, H3C2, RPS13, MAST3, MARK3, PPP3CA, MYO18A, PLEC, LUZP1, FLII, R3HDM1, MYO1A, SERPINH1, LUC7L2, CBLB, PDCD6, MTMR12, ABLIM3, PRKDC, DBN1, DCAF7,
RAC2, EEF1G, PIK3C2A, KLC1, PAK4, SMU1, LIMA1, RABEP1, MYH9, PDZD11, SHROOM3, MATR3, RPL27A, DENND4C, CFL2, SHKBP1, HTRA1, CSNK1A1, ACTG1, ARPC5, EXO1, TBC1D4, AKT1S1, RPL7, KIF5B,
MYO1C, CALCOCO2, SHMT2, ANXA2, PDLIM7, R3HDM2, NAV1, NCKIPSD, SVIL, SRP9, RAC1, GSTP1, HNRNPH1, CYFIP2, RBBP7, SRP14, ACTC1, ZCCHC8, SSBP1, TUBB, SYNPO, HSPB1, S100A6, PPFIBP1, CAMK2D,
HSPA8, CD59, HNRNPU, RICTOR, MAP2K2, ACTN1, PARD3, UBC, HNRNPA2B1, ZFP36L2, AFDN, EGFR, ASB18, ARHGEF2, PTBP1, TTN, GMFB, MYO1B, RPL12, EPB41L3, AMPD2, SIPA1L3, DDX6, RPL21, KIAA1671,
ARPC3, RALGPS2, CCDC6, TRIM32, PCMT1, CRTC3, GSTM1, HDAC4, DYNLL1, MAP3K2, RPL36, RPS15A, RPS3A, RPL35A, NF1, CDK17, CYLD, MARK1, MPRIP, DDX5, DAPK3, GRWD1, ABRA, TBC1D5, HGS,
AGAP3, CTTN, NONO, PPP1CB, CRTC2, RAB11FIP2, BRAF, AP2B1, DMTN, UBB, HNRNPA1, CDK16, SORBS2, EIF4A1, ACTR3, UGDH, CLASP2, EIF4E2, PHLDB2, NELFA, CDC25C, PLS3, TBC1D22A, TUBB4B, STAM,
RPS16, KRT8, CEP170B, PABPC1, PPFIA1, EPPK1, EEF1A1, FLNB, RPLP2, AP2M1, RPL26, RUVBL2, PKM, RPL23, GAPVD1, KSR1, MYL6, PUM1, SORBS1, MYO6, VIPAS39, YWHAE, IQGAP1, IPO7, BCLAF1,
SH3RF3
